Organism: Homo sapiens
Source: Enrichr library PFOCR Pathways 2023
Set type: genes read from a pathway figure of a published paper
Resource: https://pfocr.wikipathways.org/

Genes (9):
- ATG3 (autophagy related 3)
- CTSB (cathepsin B)
- CTSD (cathepsin D)
- CTSL (cathepsin L)
- PIR (pirin)
- PPIA (peptidylprolyl isomerase A)
- PTEN (phosphatase and tensin homolog)
- TSC1 (TSC complex subunit 1)
- TSC2 (TSC complex subunit 2)

Gene set: PMC5797541 F1
Study: PMC5797541
